Transcription factor: MITF (melanocyte inducing transcription factor)
Species: Homo sapiens
Database: ChEA3 tissue library, innate immunity
Content: genes co-expressed with the factor in samples of this tissue

Co-expressed genes (300):
CD84, ZFYVE16, PLA2G7, PLEKHB2, ATP6V1B2, SDCBP, LHFPL2, GASK1B, EFR3A, ASAH1, ATP6V1A, M6PR, SH3BGRL, RNF13, CTSS, NCEH1, GNS, FGD6, SGK3, CYFIP1, SLC6A6, LEPROT, ATP6AP2, TDRD6, SETD3,
ABHD2, DMXL2, TGOLN2, CSGALNACT2, SLC25A24, SGTB, CYP1B1, ADAM10, GNPTAB, CYBB, CHST11, SKAP2, TNS3, HIPK3, SLC38A6, GPNMB, GCLC, NCOA4, CHUK, TMED5, ATP13A3, CD68, FCHO2, SLC37A2, OSTM1,
TM6SF1, HSD3B7, RNFT1, WASHC4, NCF2, IQGAP1, NPL, DENND4C, FPGT, FKBP15, CCR1, HADHB, PLXDC2, IGF2R, GSAP, CD9, CLIP4, PGD, MAP3K2, ATG7, TMBIM1, MFSD1, SNX12, PLXNC1, SLC17A5,
TMEM127, ARL15, TFEC, PHAF1, IL17RA, SLC31A1, DMXL1, PCYT1A, LIMS1, MRAS, TMEM33, ITGB2, ANXA2, SDHD, GSR, FAM91A1, HEXB, PPFIA1, RHOQ, SLC30A1, ATP6AP1, PLXND1, CACUL1, HAVCR2, SLC11A2,
OSBPL11, EMILIN2, COLGALT1, KCNE3, DYRK2, MYOF, TLR1, ZDHHC20, ARRB1, TRAF3, LRP1, CAPZA2, ARFGEF2, DAGLA, DICER1, EMP1, ADIPOR1, PIK3AP1, TPP1, ACTR3, MSR1, SIRPA, EFCAB14, SEL1L, TLR4,
TMEM164, EVI2A, LYSET, IGSF6, SEC22B, PDCD6IP, SLC36A1, PAPSS1, SLC16A6, NUMB, PTPRC, IQGAP2, PHACTR2, CYP27A1, TRAM1, AHNAK, KIAA0930, SGK1, WASHC5, ARSB, TBC1D2B, ARAP1, LYZ, CTSB, PSEN1,
ATP6V0A1, RAPGEF1, SLC39A11, ACVR1, NBPF19, IFNGR1, CARD6, ZZEF1, CD53, SFXN3, TXNRD1, CAB39, CERT1, SERAC1, C5AR1, ATP6V0D2, PPP2R5A, PLEKHA2, IFNAR1, CHMP3, PLEKHO2, CAST, ST3GAL1, TLN1, ANXA5,
MOSPD1, KCNJ5-AS1, WDR11, CA2, FAM120A, ARHGAP31, OSBPL8, SLC23A2, ITGAX, LACC1, DGKH, VPS26C, NCK1, PPM1H, APLP2, FMN1, CRYBG1, MACROH2A1, PTPRE, PDXDC1, ACOX1, CYP4V2, SLC25A43, PRDX3, TPMT,
SHLD2, ACP5, ZNF438, SMCR8, RP11-65B7.2, EXOC1, CD46, CERS2, HK3, PTPRJ, TBC1D1, ME1, CDC50A, PTPN12, IRAK3, WDR7, SLC22A15, ATP1A1, MDFIC, SUSD6, GPRIN3, ITPR2, TMBIM6, NRBF2, ANO6,
MKNK1, TM9SF2, SHTN1, SPG21, G3BP1, WDR37, LGALS3, NPTN, ABR, NEU3, ZDHHC7, ADO, TNS1, NOTCH2, DPYD, TBC1D2, MAP3K3, SPP1, FOXO4, SLC7A7, LPL, MCOLN3, REEP3, MR1, ATF6,
MINPP1, ERAP1, CHST15, FPR3, CD164, EML4, PSAP, GLIPR1, PTER, PI4K2A, SCP2, MTMR6, PGM2, TTLL4, FASTKD1, MEF2A, TDP2, CHM, MANBA, RAB1A, AP4E1, MS4A7, UBASH3B, LIMK1, TBC1D23,
AP3B1, ATP6V1D, DOP1B, DOCK4, LTA4H, SIGLEC18P, ATG4A, PTAFR, USO1, SCPEP1, VTI1B, HNMT, RP11-177C12.1, ILRUN, NLRC4, PLD3, SLC26A11, NCKAP1L, KIF13A, MOSPD2, GRB2, NFE2L2, MAN2B1, DCLRE1B, STXBP5
